Organism: Homo sapiens
Source: miEAA, GO Annotations indirect mature

microRNAs (39):
- hsa-miR-1227-3p
- hsa-miR-1249-5p
- hsa-miR-1827
- hsa-miR-1910-3p
- hsa-miR-2467-3p
- hsa-miR-3135b
- hsa-miR-3155a
- hsa-miR-3155b
- hsa-miR-335-5p
- hsa-miR-346
- hsa-miR-3612
- hsa-miR-3652
- hsa-miR-377-5p
- hsa-miR-4252
- hsa-miR-4257
- hsa-miR-4430
- hsa-miR-4510
- hsa-miR-4525
- hsa-miR-4537
- hsa-miR-455-3p
- hsa-miR-4695-5p
- hsa-miR-4772-5p
- hsa-miR-4779
- hsa-miR-4781-5p
- hsa-miR-484
- hsa-miR-5010-5p
- hsa-miR-6086
- hsa-miR-6090
- hsa-miR-6127
- hsa-miR-6129
- hsa-miR-6130
- hsa-miR-6133
- hsa-miR-6499-3p
- hsa-miR-650
- hsa-miR-6511a-5p
- hsa-miR-6516-5p
- hsa-miR-665
- hsa-miR-6797-5p
- hsa-miR-6840-3p

microRNA set: gamma-delta T cell receptor complex (GO:0042106)
